krt3
Homo sapiens, Harmonizome dataset GeneRIF Biological Term Annotations

keratin 3, type II. The protein encoded by this gene is a member of the keratin gene family. The type II cytokeratins consist of basic or neutral proteins which are arranged in pairs of heterotypic keratin chains coexpressed during differentiation of simple and stratified epithelial tissues. This type II cytokeratin is specifically expressed in the corneal epithelium with family member KRT12 and mutations in these genes have been associated with Meesmann's Corneal Dystrophy. The type II cytokeratins are clustered in a region of chromosome 12q12-q13. [provided by RefSeq, Jul 2008] (NCBI Entrez Gene Database, 3850)

Set type: biological term
Association: gene-biological term associations from literature-supported statements describing functions of genes
Measurement: association by literature curation

Genes (2):
KRT12 KRT3
